mitotic cell cycle phase transition (GO:0044772)
Caenorhabditis elegans, WormEnrichr library Coexpression Predicted GO Biological Process 2018

Set type: genes predicted for the term from their co-expression with genes already linked to it

Genes (89):
ani-1, ani-2, apr-1, ari-1.4, bath-42, cec-3, cids-2, cyk-4, czw-1, div-1, drsh-1, dscc-1, dsh-2, ect-2, efl-1, ergo-1, eri-1, F40F8.11, fbxl-2, gld-3, glp-1, gon-14, gon-4, hcp-1, hcp-2,
hcp-4, him-1, him-17, hira-1, hsr-9, icp-1, ifet-1, ify-1, ints-2, isw-1, K12D12.5, klp-19, lag-1, lex-1, mcm-4, mcm-7, meg-1, meg-2, meg-3, meg-4, mes-1, mes-4, mre-11, nasp-2, nop-1,
npp-10, npp-15, npp-21, ntl-2.2, orc-1, pash-1, patr-1, pig-1, plk-1, pold-1, pole-1, rcor-1, rnr-1, rpa-1, rsa-2, scc-1, smc-4, snpc-1.1, spd-2, spt-16, srgp-1, sun-1, sur-2, swsn-2.2, T12C9.7,
T16G12.6, tbg-1, tftc-3, tim-1, tlk-1, ubq-1, ulp-2, usip-1, vrk-1, wapl-1, wee-1.3, zen-4, zif-1, zyg-12
